Phenotype: decreased protein phosphorylation during cellular response to ionizing radiation
Species: Schizosaccharomyces pombe
Database: PomBase single-locus phenotype annotations
Description: A cellular process phenotype observed in the vegetative growth phase of the life cycle in which the phosphorylation of one or more specific proteins, or of specific protein sites, occurs to a lower extent than normal during a cellular response to ionizing radiation.
Identifier: FYPO:0002470
Synonyms: decreased protein phosphorylation during cellular response to ionizing radiation during vegetative growth; decreased protein phosphorylation during cellular response to IR; reduced protein phosphorylation during cellular response to ionizing radiation; reduced protein phosphorylation during cellular response to IR
Parent terms: is a decreased protein phosphorylation during vegetative growth
Child terms with annotated genes: decreased protein phosphorylation during mitotic G2 phase during cellular response to ionizing radiation (3)

Genes whose perturbation gives this phenotype (6):
- chk1 (protein kinase Chk1): chk1-S345A (amino_acid_mutation, Not assayed or wild type, Western blot assay) PMID:11553781
- hsk1 (Dbf4(Dfp1)-dependent protein kinase Hsk1): hsk1-89 (amino_acid_mutation, Not assayed or wild type, Western blot assay) PMID:21095590
- mre11 (Mre11 nuclease): mre11delta (deletion, Western blot assay) PMID:23080121; mre11-W248R (amino_acid_mutation, Not assayed or wild type, Western blot assay) PMID:23080121; mre11-H134S (amino_acid_mutation, Not assayed or wild type, Western blot assay) PMID:23080121
- rad3 (ATR checkpoint kinase Rad3): rad3delta (deletion, Western blot assay) PMID:15226425
- rad4 (BRCT domain protein Rad4): rad4-K151A (amino_acid_mutation, Not assayed or wild type, Western blot assay) PMID:24074952; rad4-K151E (amino_acid_mutation, Not assayed or wild type, Western blot assay) PMID:24074952; rad4-R117E (amino_acid_mutation, Not assayed or wild type, Western blot assay) PMID:24074952; 1 more
- rfc3 (DNA replication factor C complex subunit Rfc3): rfc3-1 (amino_acid_mutation, Not assayed or wild type, microscopy) PMID:10588638; rfc3-1 (amino_acid_mutation, Not assayed or wild type, Western blot assay) PMID:26368543

Further genes annotated to more specific terms (2):
rad17, ctp1
